Gene list: acute leukemia
Species: Homo sapiens
Database: Harmonizome dataset GWASdb SNP-Phenotype Associations
Description: A leukemia that occurs when a hematopoietic stem cell undergoes malignant transformation into a primitive, undifferentiated cell with abnormal longevity. These lymphocytes (acute lymphocytic leukemia [ALL]) or myeloid cells (acute myelocytic leukemia [AML]) proliferate abnormally, replacing normal marrow tissue and hematopoietic cells and inducing anemia, thrombocytopenia, and granulocytopenia. (Human Disease Ontology, DOID_12603)
Link: http://jjwanglab.org/gwasdb/gwasdb2/gwasdb2/go_trait/HP:0002488
Set type: phenotype
Association: gene-phenotype associations by manual GWAS curation
Measurement: genetic association by data aggregation from genome-wide association and other genetic association studies

Genes (534):
ARID5B IKZF1 SLCO1B1 CEBPE DDC GATA3 SLC7A8 PTPRJ PIP4K2A GLIS3 RYR2 ELMO1 PTPRD CACNA2D3 APP MALRD1 GRB10 MAGI1 CNTNAP2 PYGL BMPR1B AIG1 TP63 ERC2 FRMD4A
CDKN2A GALNTL6 ITGB2 SOX5 DAB1 MACROD2 CNTN5 NBEA COL13A1 CDKN2B-AS1 ATXN1 ASTN2 ESRRG LAMA2 ARHGAP15 MAP1LC3B2 ASPA ST8SIA6 GRIA1 ZNF230 SP4 SLCO3A1 SLCO1A2 VAV1 TBXAS1
NTMT2 NCOA3 KCNE4 DGKB ST6GALNAC3 SLC6A17 RBFOX1 CALCR MAGI2 PDE4B RIT2 RALYL SLC51A KCNMB2 MTUS2 CLPB LMBRD2 LRMDA NUAK2 CIITA SPRED2 ZFAND4 MAML2 NPFFR1 PARD3
SMAD6 TRAPPC9 CPS1 KLHL32 RGS3 CASR TRMT10C SLC7A2 FAM151A FRMD5 SUPT3H TAFA1 SHLD1 EGFR ARFGEF1 GALNT1 SPMIP2 MAP2 MDGA2 PCNP TRAF5 IQGAP2 NMNAT2 DNAH17 ERBB4
ZNF385D NRXN3 ADAMTSL3 CHST11 PCDH9 CHD9 PXDNL ANKFN1 CYP2C8 TPK1 YJU2B CA10 ITPR2 IGF1R HDAC4 USP45 IL26 PAX2 SLX9 SEMA3C LHPP KCNJ3 AOX2P GRIN2B DEUP1
LPA ALPK3 RPS6KA2 SDHAF3 CADM1 FGF12 NRG3 P2RY2 GOSR2 CADPS VTI1A RUNX1 ZNF804B C9orf43 MEMO1 LINC00540 ARMC8 DCLK1 UBR3 CSMD1 RIMBP2 DNAH14 SRRM4 AGBL1 PAK5
ASS1 C6orf89 NGEF TFEC EIF3E SEZ6L LDB2 FBLN1 SRD5A3 SYN3 RASGRF2 OCA2 TBC1D22A DOP1A KIAA1217 LIMCH1 GBA3 MACROD1 KIF13B MLPH PRR16 WWOX VPS13D ALKBH8 SORCS1
AKNAD1 PCDH15 SERPINB11 LOC339862 SCHIP1 UMODL1 HS3ST4 CADM2 GARIN1B ABCC11 AKAP7 FARS2 ROBO2 LRGUK PLXDC2 COL24A1 SKAP1 CDH4 CACNA1A FAT3 RBPJ WHRN ATP6V1E1 LOC728755 MAD1L1
KCNB1 ELOVL6 UBE2W LUZP2 TMEM132D SBF2 IQCJ NTM MYCBP2 NPAS2 TMEM165 ANKS1B NXPH1 SGCD SNAP25 ENTREP2 PELP1 CFAP299 NKAIN3 OSBPL1A SLIT1 CCDC174 CD38 IRAK3 CTIF
ABCC5 LRP5L CSPP1 DENND1A RELN PDZRN3 TRMT9B THADA MAN2A1 KIF16B CFAP61 SPTBN1 SLC8A1 CLIC5 TOX NUP160 FRMD6 MAN2B2 SRGAP1 SCUBE1 PARD3B CLOCK FGF6 MICOS10-NBL1 LYN
KMO FAM163A DCAF4 SGK1 SAMD3 PADI3 FAM111B LINC01621 SNCA SEMA3E SLC9A9 SCN3A LINC00578 FOXP1 PLCXD3 CDH8 NUP210L LINC00320 FMN2 STAB1 TAF1C OTOF COL22A1 RSPO2 NR4A3
ZER1 NLRP14 EML6 EXOC2 XPO7 MIGA2 MRPS28 EIF4E3 UBAP2L ZFHX4 USP6NL CALN1 DNAAF1 ANTXR1 PDCL2 OTOL1 SEMA5A CDKAL1 TRIQK FHIT CHD2 ROR1 WFDC8 DNAH1 KSR2
CDH13 TRIM71 SHISA9 SEMA5B APAF1 ANXA5 IKBIP BTBD8 SVEP1 RCOR3 CLSTN2 CELF4 TMC1 RORA NUBPL ABCA8 GIMAP6 SPOCK1 EHD4 ZFYVE1 MYO7A DNER CRIM1 ALK SLC2A5
NBAS SPTLC3 ZMAT4 GIMAP4 TCF3 LHFPL6 DSCAM CHN2 NKAIN2 NUBP2 CCSER1 CARMIL1 STX11 PATJ SLC39A11 RAB31 TTC29 ACSS3 CACHD1 CPM RPTOR TRPM1 TTC7A GNAO1 BMP5
GALNT17 ARAP2 DCHS2 HIVEP3 CRYM MROH2B ABI3BP MSH4 TMEM117 CLCA4 HEG1 ATF6 MMP16 KYNU EPPIN-WFDC6 DELEC1 GIMAP7 THSD4 ACAN SH3BGR PKD1L2 NECTIN1 TEKT5 SSBP3 FAR2
DISC1 NALF1 LOC100287010 THSD7A TJP1 TIAM1 CERS6 AGBL4 ADGRF2P GNAZ BFSP2 GMDS PDE4C SEL1L3 LRRC4C CCDC80 KALRN RBFOX3 RXFP1 CRACD KIF26B FTO DLG2 PTPRM TUBD1
LAPTM5 LTBP1 UBR7 VMP1 GLRX UNC5C GRK3 NTNG1 RPS3 SPTSSB RCL1 NAALADL2 GTF2IRD1 CRTAP MEIOB OPCML KCNIP4 RPAP2 HTR7 PTPRT HSDL2 NISCH KCNA5 LOC100507391 NFATC1
KIF17 RGS20 DARS1 FBXL2 WIPF1 FAHD1 CTNNA2 ALAD TMPRSS11D RBMS3 PRKCA PLCB4 KPNA1 PARP9 CDH22 MAST4 WFDC9 PSD3 FBXO31 UST CYP26B1 CD34 PLPP4 FAM107B STAC
CCDC88A LINC00469 CSRNP3 SEMA3G ADAMTS9 APOL4 KDM4D AGAP1 KAT6A ADSL HK2 RHOJ SLC24A4 IDI2-AS1 SCN8A KLHL41 MRPL52 PLS1 SYNPR PITPNC1 FNDC7 AMPD3 TMEM63B C6 FBXO7
PAQR5 LOC100507560 PID1 CDH12 NID1 NECAP1 ZNF423 P4HA3 KDM4C MAL2 SPATA13 LACTB LECT2 CTLA4 FAM162A ANO3 LOC100505718 PRKG1 ALG10 IL23R PROP1 NTNG2 AUTS2 CHRNA3 RIN3
ZDHHC7 SCLY ZBTB43 PEX5L ANKRD44 LIPC CHRM5 GDPD5 RNF31 RYR3 RGS13 SLC38A9 CNGA3 CEACAM16 PDZD2 C12orf56 KIRREL1 NPAS3 CHST3 ABCC1 KCNQ5 LOC100130357 RGS6 LHFPL3 FOCAD
ODAD2 CRPPA GPC6 SULT1E1 ATP8B4 ZCCHC14 SLC25A13 EFL1 GALNT18
